# Mismatch repair (MMR) directed by MSH2:MSH6 (MutSalpha)

Organism: Homo sapiens
Source: miEAA, miRPathDB Reactome mature

microRNAs (7):
hsa-miR-193b-3p, hsa-miR-615-3p, hsa-miR-324-5p, hsa-miR-632, hsa-miR-4288, hsa-miR-1231, hsa-miR-31-5p
